PMC6547541-13059 2019 1713 MOESM2 ESM.xlsx-PageRank DN-Unnamed 72
Homo sapiens, Enrichr library Rummagene signatures

Study: PMC6547541
Set type: gene sets mined from supplementary tables of open-access papers
Resource: https://rummagene.com/

Labelled down (45):
- PBX1 (PBX homeobox 1)
- ZBTB22 (zinc finger and BTB domain containing 22)
- TNIP2 (TNFAIP3 interacting protein 2)
- ZBTB16 (zinc finger and BTB domain containing 16)
- SRSF9 (serine and arginine rich splicing factor 9)
- PTPA (protein phosphatase 2 phosphatase activator)
- REL (REL proto-oncogene, NF-kB subunit)
- ZNF768 (zinc finger protein 768)
- RBM39 (RNA binding motif protein 39)
- SAV1 (salvador family WW domain containing protein 1)
- KAT5 (lysine acetyltransferase 5)
- SIRT7 (sirtuin 7)
- WWC1 (WW and C2 domain containing 1)
- RAF1 (Raf-1 proto-oncogene, serine/threonine kinase)
- ZNF219 (zinc finger protein 219)
- TRIM24 (tripartite motif containing 24)
- SORBS3 (sorbin and SH3 domain containing 3)
- TAF11 (TATA-box binding protein associated factor 11)
- SMAD6 (SMAD family member 6)
- SMARCA2 (SWI/SNF related BAF chromatin remodeling complex subunit ATPase 2)
- RGS2 (regulator of G protein signaling 2)
- JUN (Jun proto-oncogene, AP-1 transcription factor subunit)
- TBL1Y (transducin beta like 1 Y-linked)
- MED25 (mediator complex subunit 25)
- MKKS (MKKS centrosomal shuttling protein)
- TRADD (TNFRSF1A associated via death domain)
- ILK (integrin linked kinase)
- NR2F2 (nuclear receptor subfamily 2 group F member 2)
- TBL1X (transducin beta like 1 X-linked)
- STAT1 (signal transducer and activator of transcription 1)
- PRKD2 (protein kinase D2)
- SCAP (SREBF chaperone)
- RBX1 (ring-box 1)
- RPS2 (ribosomal protein S2)
- SMAD1 (SMAD family member 1)
- PLA2G1B (phospholipase A2 group IB)
- PRKDC (protein kinase, DNA-activated, catalytic subunit)
- NR5A2 (nuclear receptor subfamily 5 group A member 2)
- PTK2B (protein tyrosine kinase 2 beta)
- S1PR1 (sphingosine-1-phosphate receptor 1)
- SMO (smoothened, frizzled class receptor)
- SIX3 (SIX homeobox 3)
- TARBP2 (TARBP2 subunit of RISC loading complex)
- TNFRSF1B (TNF receptor superfamily member 1B)
- PIWIL2 (piwi like RNA-mediated gene silencing 2)
